Organism: Bos taurus
Source: Gene Ontology annotations
Aspect: molecular function
Evidence codes: IBA biological aspect of ancestor; IEA electronic annotation

Genes annotated directly (2):
- CHST11 (carbohydrate sulfotransferase 11): enables, IEA
- CHST15 (carbohydrate sulfotransferase 15): enables, IEA; IBA

GO term: N-acetylgalactosamine 4-sulfate 6-O-sulfotransferase activity
Catalysis of the reactions: n 3'-phosphoadenylyl sulfate + chondroitin 4'-sulfate = n adenosine 3',5'-bisphosphate + chondroitin 4',6'-bissulfate + n H+, and n 3'-phosphoadenylyl sulfate + dermatan 4'-sulfate = n adenosine 3',5'-bisphosphate + dermatan 4',6'-bissulfate + n H+.
Identifier: GO:0050659
Parent terms: is a sulfotransferase activity
